progesterone
Homo sapiens, Harmonizome dataset GeneRIF Biological Term Annotations

A C21-steroid hormone in which a pregnane skeleton carries oxo substituents at positions 3 and 20 and is unsaturated at C(4)-C(5). As a hormone, it is involved in the female menstrual cycle, pregnancy and embryogenesis of humans and other species. (Chemical Entities of Biological Interest Ontology, CHEBI_17026)

Set type: biological term
Association: gene-biological term associations from literature-supported statements describing functions of genes
Measurement: association by literature curation

Genes (280):
ABCB1, ABCG2, ADA, ADCYAP1, ADCYAP1R1, ADIPOQ, AHSP, AKR1C1, AKR1C2, AKR1C3, AKR1C4, AKT1, ANXA4, AR, ATM, AURKA, AURKB, BAX, BCL2, BMI1, BMP15, BMP4, BMPR1A, BMPR2, BRCA1,
BRCA2, BSG, C3, CACNA1C, CALB2, CALCA, CASP3, CASP8, CATSPER1, CCL2, CCL5, CCN1, CCNA2, CCNB1, CCND1, CCNG1, CCR5, CD151, CD1A, CDK2, CDKN1A, CDKN1C, CEBPA, CEBPB, CEBPD,
CGA, CGB3, CHEK1, CLDN3, CLDN4, CNR1, CRH, CRHR2, CRP, CSN2, CSNK2A1, CST6, CTNNB1, CTSB, CTSL, CUEDC2, CXCL1, CXCL14, CXCL2, CXCL8, CXCR4, CYP11A1, CYP17A1, CYP19A1, CYP21A2,
CYP27A1, CYP2C19, CYP3A4, CYP4X1, CYP4Z1, DEFB4A, DEPP1, DNAJA1, DNAJC7, E2F1, EGF, EGFR, ERBB2, ERBB3, ESR1, ESR2, F2, F2R, F3, FAAH, FBLN1, FGF2, FGF4, FGF8, FGFR2,
FGR, FKBP5, FOS, FOXO1, FSHB, GABRA1, GABRB2, GABRG2, GATA1, GATA3, GDF9, GH1, GJA1, GLO1, GLRA1, GLRB, GNRH1, GNRH2, GPER1, GSK3B, GSTP1, HGF, HLA-C, HLA-E, HLA-F,
HLA-G, HNF4A, HPGD, HSD11B2, HSP90AA1, HTRA3, IDO1, IFITM3, IGF1, IGFBP1, IGFBP3, IKZF1, IL17A, IL1B, IL27, IL6, INHA, INHBA, IRS1, IRS2, ITGA1, JAK1, JAK2, JDP2, JUN,
KAT7, KCNH1, KCNH2, KCNMA1, KDM5A, KIT, KLF11, KLF13, KLF4, KLF9, KLK14, LEP, LEPR, LGALS3, LHB, MACROD1, MAPK1, MAPK14, MAPK3, MATK, MECP2, MIR155, MIR15A, MIR200A, MKI67,
MMP1, MMP13, MMP2, MMP3, MSI1, MUC1, MYD88, NCOA1, NCOR2, NCR3, NF1, NFKB1, NFKBIA, NONO, NOS2, NR0B1, NR3C1, NR3C2, NR5A1, NR5A2, OXTR, PAPPA, PAQR5, PAQR6, PAQR7,
PAQR8, PAQR9, PAWR, PCNA, PEBP4, PGR, PGRMC1, PIAS4, PIBF1, PIK3CA, PIK3R1, PIM1, POMC, PPARA, PPARGC1A, PRL, PRLR, PROS1, PTEN, PTGER1, PTGS1, PTGS2, PTK2, PTX3, RELA,
RETN, RHOBTB2, SCARB1, SCGB1A1, SDC1, SDC4, SERPINA6, SFN, SFPQ, SGTA, SLC22A9, SLC8A1, SLCO2B1, SLPI, SOD1, SOD2, SP1, SRA1, SRC, SRD5A1, STAR, STAT1, STAT3, STAT5A, STC1,
STUB1, SULT2B1, TAC1, TCL1B, TFPI, TGFB1, TGFB1I1, TGFB2, TGFB3, TGM2, THBS1, TIMP1, TLR4, TNF, TNFRSF11B, TNFSF11, TP53, TRERF1, TRIM25, TRPM3, TRPV4, TYMP, UBR5, UCN3, UNC45A,
VEGFA, WBP2, WT1, XRCC2, YAP1
